Gene set: fuca2
Species: Homo sapiens
Database: Harmonizome dataset GeneRIF Biological Term Annotations
Description: fucosidase, alpha-L- 2, plasma. This gene encodes a plasma alpha-L-fucosidase, which represents 10-20% of the total cellular fucosidase activity. The protein is a member of the glycosyl hydrolase 29 family, and catalyzes the hydrolysis of the alpha-1,6-linked fucose joined to the reducing-end N-acetylglucosamine of the carbohydrate moieties of glycoproteins. This enzyme is essential for Helicobacter pylori adhesion to human gastric cancer cells. [provided by RefSeq, Aug 2010] (NCBI Entrez Gene Database, 2519)
Set type: biological term
Association: gene-biological term associations from literature-supported statements describing functions of genes
Measurement: association by literature curation

Genes (2):
FUCA2 FUCA1
